GO term: farnesyl diphosphate metabolic process
Species: Bos taurus
Database: Gene Ontology annotations
Description: The chemical reactions and pathways involving farnesyl diphosphate, an intermediate in carotenoid, sesquiterpene, squalene and sterol biosynthesis, as well as a substrate in protein farnesylation.
Identifier: GO:0045338
Synonyms: farnesyl diphosphate metabolism
Parent terms: is a phospholipid metabolic process; is a terpenoid metabolic process
Child terms with annotated genes: trans, trans-farnesyl diphosphate biosynthetic process (2); farnesyl diphosphate catabolic process (1)
Aspect: biological process
Evidence codes: IBA biological aspect of ancestor; IEA electronic annotation

Genes annotated directly (1):
- FDFT1 (farnesyl-diphosphate farnesyltransferase 1): involved in, IEA; IBA

Further genes annotated to more specific terms (3):
FDPS, GGPS1, PLPP6
